# limb joint morphogenesis

Organism: Rattus norvegicus
Source: Gene Ontology annotations
Aspect: biological process
Evidence codes: ISO sequence orthology; ISS sequence or structural similarity

The process in which the anatomical structures of a limb joint are generated and organized. A limb joint is a flexible region that separates the rigid sections of a limb to allow movement in a controlled manner.

Genes annotated directly (5):
- Col6a1 (collagen type VI alpha 1 chain): acts upstream of or within, ISO
- Errfi1 (ERBB receptor feedback inhibitor 1): acts upstream of or within, ISO
- Col3a1 (collagen type III alpha 1 chain): involved in, ISO
- Ext1 (exostosin glycosyltransferase 1): acts upstream of or within, ISO
- Sulf1 (sulfatase 1): involved in, ISS

Further genes annotated to more specific terms (3):
Ctnnb1 Osr1 Osr2

Identifier: GO:0036022
Parent terms: is a anatomical structure morphogenesis; part of limb morphogenesis
Child terms with annotated genes: embryonic skeletal limb joint morphogenesis (3)
